# Cerebral Amyloid Angiopathy

Organism: Homo sapiens
Source: DisGeNET, all sources
Class: Disease or Syndrome

Score 0.3 or more (2):
- APOE (apolipoprotein E)
- APP (amyloid beta precursor protein)

Score 0.1 to 0.3 (7):
- CST3 (cystatin C)
- ITM2B (integral membrane protein 2B)
- PSEN2 (presenilin 2)
- NECTIN2 (nectin cell adhesion molecule 2)
- HDAC9 (histone deacetylase 9)
- TSHZ1 (teashirt zinc finger homeobox 1)
- TRAPPC12 (trafficking protein particle complex subunit 12)

Score below 0.1, mostly text-mined (56):
MME PSEN1 TTR PRNP APOA1 CLU ABCB1 SUCLA2 ABCA1 COL4A2 CSF2 LAMC2 MBP NOTCH3 SNCA TWIST1 TARDBP BACE1 A2M SERPINA3 ACTB ADAM10 AGT AOC2 APCS
AQP4 BCHE DDR1 CD40LG CD44 CD68 ACE F2 GH1 HSPB2 HSPG2 IDE IL1A IL10 IL17A ITGAX LDLR LIF MMP9 PDE3A PLG PTPRC SORL1 TGFB1 AOC3
ABCG2 HSPB8 ANGPTL4 ACE2 HSPB6 MCIDAS

UMLS: C0085220
